ubiquitin conjugating enzyme activity
Gallus gallus, Gene Ontology annotations

Isoenergetic transfer of ubiquitin from one protein to another via the reaction X-ubiquitin + Y = Y-ubiquitin + X, where both the X-ubiquitin and Y-ubiquitin linkages are thioester bonds between the C-terminal glycine of ubiquitin and a sulfhydryl side group of a cysteine residue.

Identifier: GO:0061631
Parent terms: is a ubiquitin-protein transferase activity; is a ubiquitin-like protein conjugating enzyme activity
Aspect: molecular function
Evidence codes: IBA biological aspect of ancestor; IEA electronic annotation

Genes annotated directly (3):
- UBE2R2L (ubiquitin conjugating enzyme E2 R2): enables, IBA
- AKTIP (AKT interacting protein): enables, IBA
- UBE2J1 (ubiquitin conjugating enzyme E2 J1): enables, IBA; IEA

Genes annotated directly: enables, IEA; IBA (16):
BIRC6 CDC34 UBE2B UBE2D2 UBE2D3 UBE2E1 UBE2E3 UBE2G1 UBE2G2 UBE2J2 UBE2K UBE2O UBE2Q1 UBE2QL1 UBE2R2 UBE2Z

Genes annotated directly: enables, IEA (8):
UBE2U UBE2T UBE2W UBE2A UBE2Q2 UBE2L3 UBE2H A0A8V0X6A1
